# NELF complex

Organism: Macaca mulatta
Source: Gene Ontology annotations
Aspect: cellular component
Evidence codes: IBA biological aspect of ancestor; IEA electronic annotation

A complex of five proteins, designated NELF-A, -B, -C, -D, and -E in human, that can physically associate with RNP polymerase II to induce transcriptional pausing.

Genes annotated directly: part of, IBA; IEA (4):
- NELFCD (negative elongation factor complex member C/D)
- NELFA (negative elongation factor complex member A)
- NELFE (negative elongation factor complex member E)
- NELFB (negative elongation factor complex member B)

Identifier: GO:0032021
Synonyms: negative elongation factor complex
Parent terms: is a transcription elongation factor complex
